GO term: ubiquitin-like modifier activating enzyme activity
Species: Canis lupus familiaris
Database: Gene Ontology annotations
Description: Catalysis of the activation of small proteins, such as ubiquitin or ubiquitin-like proteins, through the formation of an ATP-dependent high-energy thiolester bond.
Identifier: GO:0008641
Parent terms: is a ligase activity, forming carbon-sulfur bonds; is a catalytic activity, acting on a protein; is a ATP-dependent activity
Child terms with annotated genes: ubiquitin activating enzyme activity (4); Atg12 activating enzyme activity (1); Atg8 activating enzyme activity (1); FAT10 activating enzyme activity (1); NEDD8 activating enzyme activity (2); ISG15 activating enzyme activity (1); SUMO activating enzyme activity (2); URM1 activating enzyme activity (1); UFM1 activating enzyme activity (1)
Aspect: molecular function
Evidence codes: IEA electronic annotation

Genes annotated directly: enables, IEA (12):
- ATG7 (autophagy related 7)
- LOC119868744 (ubiquitin-like modifier-activating enzyme 1)
- LOC119868770 (ubiquitin-like modifier-activating enzyme 1)
- MOCS3 (molybdenum cofactor synthesis 3)
- NAE1 (NEDD8 activating enzyme E1 subunit 1)
- SAE1 (SUMO1 activating enzyme subunit 1)
- UBA1 (ubiquitin like modifier activating enzyme 1)
- UBA2 (ubiquitin like modifier activating enzyme 2)
- UBA3 (ubiquitin like modifier activating enzyme 3)
- UBA5 (ubiquitin like modifier activating enzyme 5)
- UBA6 (ubiquitin like modifier activating enzyme 6)
- UBA7 (ubiquitin like modifier activating enzyme 7)
